ARVCF (Homo sapiens): relations recorded in MSigDB transcription factor motif sets

ARVCF has its expression controlled by MAZ; MTF1; SP1; TCF3.